GO term: positive regulation of gene expression
Species: Rattus norvegicus
Database: Gene Ontology annotations
Description: Any process that increases the frequency, rate or extent of gene expression. Gene expression is the process in which a gene's coding sequence is converted into a mature gene product (protein or RNA).
Identifier: GO:0010628
Parent terms: is a regulation of gene expression; is a positive regulation of macromolecule biosynthetic process
Regulates: positively regulates gene expression
Child terms with annotated genes: positive regulation of cytokine production (562); positive regulation of production of molecular mediator of immune response (136); negative regulation of heterochromatin formation (11); positive regulation of RNA splicing (44); positive regulation of translation (160); negative regulation of post-transcriptional gene silencing (23); negative regulation of gene silencing by regulatory ncRNA (26); positive regulation of oxytocin production (1); zygotic genome activation (1); positive regulation of gene expression, epigenetic (59); negative regulation of mRNA catabolic process (86); positive regulation of protein maturation (33); positive regulation of miRNA processing (5); positive regulation of 3'-UTR-mediated mRNA stabilization (7)
Aspect: biological process
Further genes annotated only to more specific terms: 787
Evidence codes: HMP high-throughput mutant phenotype; IBA biological aspect of ancestor; IDA direct assay; IEA electronic annotation; IGI genetic interaction; IMP mutant phenotype; ISO sequence orthology; ISS sequence or structural similarity

Genes annotated directly (139):
- Acta1 (actin, alpha 1, skeletal muscle): involved in, ISS (has input UniProtKB:E1C3A6)
- Acta2 (actin alpha 2, smooth muscle): involved in, ISS (has input UniProtKB:E1C3A6)
- Actc1 (actin, alpha, cardiac muscle 1): involved in, ISS (has input UniProtKB:E1C3A6)
- Actg2 (actin gamma 2, smooth muscle): involved in, ISS (has input UniProtKB:E1C3A6)
- Ager (advanced glycosylation end product-specific receptor): involved in, IMP PMID:21111711; IMP PMID:21743278; IEA
- Akt2 (AKT serine/threonine kinase 2): involved in, IMP PMID:15557754
- Ank3 (ankyrin 3): involved in, IMP (has input Scn5a; occurs in fetal cardiomyocyte) PMID:18180363
- Avpr2 (arginine vasopressin receptor 2): involved in, IMP PMID:16352747
- Bcl11a (BCL11 transcription factor A): involved in, IMP PMID:19616629
- Bmp2 (bone morphogenetic protein 2): acts upstream of, ISO | acts upstream of or within, ISO | involved in, ISO
- Brdt (bromodomain testis associated): acts upstream of or within positive effect, ISS; ISO
- Ccl5 (C-C motif chemokine ligand 5): involved in, IDA PMID:19497618; IMP PMID:19559698
- Ccn2 (cellular communication network factor 2): involved in, IMP PMID:19570811
- Ccr5 (C-C motif chemokine receptor 5): involved in, IMP PMID:19559698
- Cd40lg (CD40 ligand): involved in, IDA PMID:17922253
- Cdk1 (cyclin-dependent kinase 1): acts upstream of, IMP (occurs in cardiac muscle cell; has input Elavl1) PMID:28350193 | involved in, IMP PMID:18356527
- Cdkn2a (cyclin-dependent kinase inhibitor 2A): acts upstream of or within positive effect, ISO
- Cebpb (CCAAT/enhancer binding protein beta): involved in, IMP PMID:16445384
- Celf1 (CUGBP, Elav-like family member 1): acts upstream of or within, IDA (occurs in epithelial cell of small intestine; has input Tp53) PMID:30514107; ISO
- Chrna7 (cholinergic receptor nicotinic alpha 7 subunit): involved in, IDA PMID:17379406
- Cited2 (Cbp/p300 interacting transactivator with ED-rich tail 2): involved in, IMP (has input UniProtKB:Q69DC1; occurs in ventricular cardiac muscle cell) PMID:26240138; ISS; ISO
- Clec4f (C-type lectin domain family 4, member F): involved in, HMP PMID:33633725
- Clu (clusterin): involved in, IGI with ComplexPortal:CPX-1120, ComplexPortal:CPX-1134, UniProtKB:P05067-PRO_0000000092, UniProtKB:P05067-PRO_0000000093 (has input Dkk1; occurs in cerebral cortex) PMID:23164821; IGI with ComplexPortal:CPX-1120, ComplexPortal:CPX-1134, UniProtKB:P05067-PRO_0000000092, UniProtKB:P05067-PRO_0000000093 (occurs in cerebral cortex neuron; has input Dkk1; occurs in cerebral cortex neuron; has input Nab2; occurs in cerebral cortex neuron) PMID:23164821
- Creb3l2 (cAMP responsive element binding protein 3-like 2): involved in, IDA PMID:23842743
- Crh (corticotropin releasing hormone): involved in, IMP PMID:20663987
- Crhr2 (corticotropin releasing hormone receptor 2): involved in, IMP PMID:19193717
- Csf1r (colony stimulating factor 1 receptor): involved in, IMP PMID:18987110; IMP PMID:21519331; IMP PMID:24056626
- Dhx36 (DEAH-box helicase 36): involved in, IMP PMID:23651854; IEA
- Dlg1 (discs large MAGUK scaffold protein 1): involved in, IDA PMID:14597197
- Dll1 (delta like canonical Notch ligand 1): acts upstream of, ISO | acts upstream of or within, ISO
- Dll4 (delta like canonical Notch ligand 4): acts upstream of, ISO | involved in, ISO
- Egr1 (early growth response 1): involved in, IMP PMID:21451041; ISO
- Eng (endoglin): involved in, IMP PMID:21146604
- Ep300 (EP300 lysine acetyltransferase): acts upstream of or within, ISO | involved in, IMP PMID:18315570; IDA PMID:18438857; IMP PMID:22643046
- Fgf9 (fibroblast growth factor 9): acts upstream of or within, ISO | involved in, IMP (has input Pdgfrb) PMID:28259995
- Fmr1 (fragile X messenger ribonucleoprotein 1): involved in, IMP PMID:22817682; IEA
- Folr2 (folate receptor beta): involved in, HMP PMID:33633725
- Gdf2 (growth differentiation factor 2): acts upstream of or within, ISO | involved in, IEA
- Gja1 (gap junction protein, alpha 1): acts upstream of, ISO | acts upstream of or within, ISO
- Gjc2 (gap junction protein, gamma 2): involved in, IMP PMID:28278052
- Gper1 (G protein-coupled estrogen receptor 1): involved in, IMP PMID:23641788; IDA PMID:23907461; ISO
- Gria1 (glutamate ionotropic receptor AMPA type subunit 1): involved in, IMP PMID:23460828
- Gsk3b (glycogen synthase kinase 3 beta): acts upstream of, ISO | involved in, ISO
- Hdac1 (histone deacetylase 1): involved in, IGI with UniProtKB:P31240 (occurs in smooth muscle cell of the pulmonary artery; has input Cdk4; part of cellular response to platelet-derived growth factor stimulus; part of positive regulation of smooth muscle cell proliferation) PMID:28867608
- Hes1 (hes family bHLH transcription factor 1): involved in, IMP PMID:15607978
- Hif1a (hypoxia inducible factor 1 subunit alpha): involved in, IMP PMID:19220706; ISO
- Hnf1a (HNF1 homeobox A): involved in, IMP PMID:20841353
- Hnf4a (hepatocyte nuclear factor 4, alpha): involved in, IGI with RGD:1351174 PMID:12089346; IMP PMID:12205093
- Hnrnpa1 (heterogeneous nuclear ribonucleoprotein A1): involved in, IMP PMID:23106379
- Hnrnpd (heterogeneous nuclear ribonucleoprotein D): involved in, IMP PMID:20102719
- Hnrnpu (heterogeneous nuclear ribonucleoprotein U): involved in, IMP PMID:20554522
- Hsf1 (heat shock transcription factor 1): involved in, IMP PMID:24523537; ISO
- Hspa8 (heat shock protein family A (Hsp70) member 8): involved in, IMP PMID:8734434
- Id1 (inhibitor of DNA binding 1): involved in, IMP PMID:23335245; ISO
- Id2 (inhibitor of DNA binding 2): acts upstream of or within, ISO | involved in, ISS; ISO
- Ifng (interferon gamma): acts upstream of or within, ISO | involved in, IDA (has input Nfat5; occurs in microglial cell; occurs in presumptive midbrain; part of neuroinflammatory response) PMID:27235345; ISO
- Il13 (interleukin 13): involved in, IDA (occurs in microglial cell; has input Cd36; occurs in microglial cell; has input Ide) PMID:18941241
- Il1b (interleukin 1 beta): acts upstream of, ISO | acts upstream of or within, ISO | involved in, IDA PMID:22279542; ISO
- Il4 (interleukin 4): involved in, IDA (occurs in microglial cell; has input Cd36; occurs in microglial cell; has input Ide) PMID:18941241; IDA (has input Nfat5; occurs in microglial cell; occurs in presumptive midbrain; part of neuroinflammatory response) PMID:27235345; IEA; ISO
- Il6 (interleukin 6): acts upstream of or within, ISO | involved in, IDA PMID:19057004; ISO
- Irx1 (iroquois homeobox 1): involved in, IMP PMID:31640472
- Itga3 (integrin subunit alpha 3): involved in, IDA PMID:16938651
- Jag1 (jagged canonical Notch ligand 1): involved in, IGI with Notch1 (has input UniProtKB:O43623; occurs in microvascular endothelial cell; positively regulates cardiac epithelial to mesenchymal transition) PMID:20951801; IGI with Notch1 (has input UniProtKB:O95863; occurs in microvascular endothelial cell; positively regulates cardiac epithelial to mesenchymal transition) PMID:20951801; IGI with Notch1 (has input UniProtKB:P62736; occurs in microvascular endothelial cell; part of cardiac epithelial to mesenchymal transition) PMID:20951801; IGI with Notch1 (has input UniProtKB:Q9NQ87; occurs in microvascular endothelial cell; positively regulates cardiac epithelial to mesenchymal transition) PMID:20951801; 1 more
- Kat6a (lysine acetyltransferase 6A): involved in, IDA PMID:17083329
- Kdm3a (lysine demethylase 3A): involved in, IMP PMID:18538129
- Kdm4a (lysine demethylase 4A): involved in, IMP PMID:24747049
- Kdm4c (lysine demethylase 4C): involved in, IMP PMID:24747049
- Kif1b (kinesin family member 1B): involved in, IMP PMID:24469107
- Kmt2a (lysine methyltransferase 2A): involved in, IMP PMID:31570196
- Lcn2 (lipocalin 2): involved in, IDA PMID:19860839
- Lgals5 (galectin 5): involved in, IBA; ISO
- Lgals9 (galectin 9): involved in, IBA
- Mad2l2 (mitotic arrest deficient 2 like 2): involved in, IMP PMID:27488450
- Map2k1 (mitogen activated protein kinase kinase 1): involved in, IGI with Myc (occurs in cardiac myoblast; has input Eno1; happens during cellular response to hypoxia) PMID:15459207; IMP (occurs in cardiac myoblast; has input Eno1; happens during cellular response to hypoxia) PMID:15459207; IEA; ISO
- Mdm2 (MDM2 proto-oncogene): involved in, IMP PMID:19103650
- Mecp2 (methyl CpG binding protein 2): involved in, IMP PMID:24636259
- Med23 (mediator complex subunit 23): acts upstream of or within, ISO | involved in, IBA
- Met (MET proto-oncogene, receptor tyrosine kinase): involved in, IMP PMID:18262389
- Mfn2 (mitofusin 2): involved in, IMP PMID:27997345
- Mir1 (microRNA 1): involved in, IDA (has input UniProtKB:A0A0G2K7Q4) PMID:28260051
- Mir101a (microRNA 101a): acts upstream of or within, ISO | involved in, IDA (part of cellular response to hypoxia; occurs in fibroblast of cardiac tissue; has input Bcl2) PMID:26055514
- Mir106a (microRNA 106a): acts upstream of, ISO | involved in, IMP (occurs in lung; has input UniProtKB:E9PSM5; part of cellular response to stress) PMID:22161164
- Mir17 (microRNA 17): acts upstream of, ISO | involved in, IMP (occurs in lung; has input UniProtKB:E9PSM5; part of cellular response to stress) PMID:22161164
- Mir18a (microRNA 18a): acts upstream of or within, ISO | involved in, IDA (has input UniProtKB:A0A0G2K4M6; occurs in blood vessel smooth muscle; positively regulates cell differentiation involved in phenotypic switching) PMID:25089138; IDA (has input Tagln; occurs in blood vessel smooth muscle; positively regulates cell differentiation involved in phenotypic switching) PMID:25089138; IDA (has input Cnn1; occurs in blood vessel smooth muscle; positively regulates cell differentiation involved in phenotypic switching) PMID:25089138
- Mir199a2 (microRNA 199a-2): involved in, IDA (occurs in ventricular cardiac muscle cell; has input UniProtKB:A6IHU9; occurs in embryo stage) PMID:27288437
- Mir208a (microRNA 208a): involved in, IMP (has input RNAcentral:URS000075DE6B_10116; occurs in heart; has input Myh7b; occurs in heart; has input Myh7) PMID:21900086
- Mir21 (microRNA 21): involved in, IDA (has input Bcl2; occurs in vascular associated smooth muscle cell) PMID:17478730; ISO
- Mir214 (microRNA 214): involved in, IDA (occurs in ventricular cardiac muscle cell; has input UniProtKB:A6IHU9; occurs in embryo stage) PMID:27288437
- Mir23a (microRNA 23a): acts upstream of, ISO | acts upstream of or within, ISO
- Mir29a (microRNA 29a): involved in, IDA (has input Tnfrsf1a; occurs in pancreatic acinar cell) PMID:27239114; ISO
- Mup4l1 (major urinary protein 4 like 1): involved in, ISS
- Musk (muscle associated receptor tyrosine kinase): involved in, IMP PMID:16870737
- Nfe2l2 (NFE2 like bZIP transcription factor 2): involved in, IMP PMID:26637559; IEA; ISO
- Nfkb1 (nuclear factor kappa B subunit 1): involved in, IMP PMID:12742080
- Nos3 (nitric oxide synthase 3): acts upstream of positive effect, ISO
- Notch1 (notch receptor 1): involved in, IGI with Jag1 (has input UniProtKB:O43623; occurs in microvascular endothelial cell; positively regulates cardiac epithelial to mesenchymal transition) PMID:20951801; IGI with Jag1 (has input UniProtKB:O95863; occurs in microvascular endothelial cell; positively regulates cardiac epithelial to mesenchymal transition) PMID:20951801; IGI with Jag1 (has input UniProtKB:P62736; occurs in microvascular endothelial cell; part of cardiac epithelial to mesenchymal transition) PMID:20951801; IGI with Jag1 (has input UniProtKB:Q9NQ87; occurs in microvascular endothelial cell; positively regulates cardiac epithelial to mesenchymal transition) PMID:20951801; 4 more
- Nr1h2 (nuclear receptor subfamily 1, group H, member 2): involved in, IDA PMID:7971966
- Nr1h4 (nuclear receptor subfamily 1, group H, member 4): involved in, IMP PMID:27993716; IMP PMID:29148806
- Ogt (O-linked N-acetylglucosamine (GlcNAc) transferase): involved in, IMP PMID:20978008
- Olfm1 (olfactomedin 1): involved in, ISS
- Optn (optineurin): involved in, IMP PMID:22194658
- Pax6 (paired box 6): involved in, IMP PMID:11222774; IMP PMID:20592023; IEA; ISO
- Pdcl3 (phosducin-like 3): involved in, IBA; ISO
- Pde2a (phosphodiesterase 2A): involved in, IBA; ISO
- Pdgfb (platelet derived growth factor subunit B): involved in, ISS (occurs in smooth muscle cell of the pulmonary artery; part of cellular response to platelet-derived growth factor stimulus; has input Hdac1; occurs in smooth muscle cell of the pulmonary artery; part of cellular response to platelet-derived growth factor stimulus); ISS (occurs in smooth muscle cell of the pulmonary artery; has input Pparg; part of cellular response to platelet-derived growth factor stimulus); ISO
- Phactr1 (phosphatase and actin regulator 1): involved in, IMP PMID:26098115
- Pias3 (protein inhibitor of activated STAT, 3): involved in, IDA PMID:9565597
- Pik3r1 (phosphoinositide-3-kinase regulatory subunit 1): involved in, IMP PMID:20333648; IEA
- Plcg2 (phospholipase C, gamma 2): acts upstream of, IMP (occurs in hepatocyte; has input Myc; part of positive regulation of cell cycle G1/S phase transition) PMID:31549850; IMP (occurs in hepatocyte; has input Fos; part of positive regulation of cell cycle G1/S phase transition) PMID:31549850; IMP (occurs in hepatocyte; has input Jun; part of positive regulation of cell cycle G1/S phase transition) PMID:31549850; IMP (occurs in hepatocyte; has input Ccnd1; part of positive regulation of cell cycle G1/S phase transition) PMID:31549850; 2 more | acts upstream of or within, ISO | involved in, IEA
- Pou3f3 (POU class 3 homeobox 3): involved in, IMP PMID:15713637
- Prkd1 (protein kinase D1): involved in, IMP PMID:25889640
- Pten (phosphatase and tensin homolog): involved in, IMP PMID:20578043
- Ptger3 (prostaglandin E receptor 3): involved in, IMP PMID:17408863
- Ptger4 (prostaglandin E receptor 4): involved in, IMP PMID:17673547
- Ptges3 (prostaglandin E synthase 3): involved in, IMP PMID:21334450
- Ptgis (prostaglandin I2 synthase): involved in, IMP PMID:19344900
- Pth (parathyroid hormone): involved in, IMP PMID:8603605
- Rad21 (RAD21 cohesin complex component): involved in, IMP PMID:36538854
- Rbfox2 (RNA binding fox-1 homolog 2): involved in, IMP PMID:34731606
- Reg1a (regenerating family member 1 alpha): involved in, IDA PMID:18929742
- Rims1 (regulating synaptic membrane exocytosis 1): involved in, ISS (has input UniProtKB:Q4KUS2; occurs in hippocampal neuron); ISO
- Rock1 (Rho-associated coiled-coil containing protein kinase 1): involved in, IMP (has input UniProtKB:A0A0G2K4M6; occurs in fibroblast of cardiac tissue; part of response to transforming growth factor beta) PMID:28679962; ISO
- Rock2 (Rho-associated coiled-coil containing protein kinase 2): involved in, IMP (has input UniProtKB:A0A0G2K4M6; occurs in fibroblast of cardiac tissue; part of response to transforming growth factor beta; has input Fgf2; occurs in fibroblast of cardiac tissue) PMID:28679962; IEA; ISO
- Serpine1 (serpin family E member 1): involved in, IMP PMID:22659625
- Sgms1 (sphingomyelin synthase 1): involved in, IDA PMID:12353928
- Sox10 (SRY-box transcription factor 10): involved in, IMP PMID:10559384
- Sox9 (SRY-box transcription factor 9): acts upstream of or within, ISO | involved in, IDA PMID:19828133; IEA; ISO
- Src (SRC proto-oncogene, non-receptor tyrosine kinase): involved in, IMP PMID:16530387; IMP PMID:19763735; IMP PMID:20333648; IEA
- Star (steroidogenic acute regulatory protein): involved in, IMP PMID:19156851
- Stat5b (signal transducer and activator of transcription 5B): involved in, IMP PMID:16527988
- Tbx1 (T-box transcription factor 1): involved in, IMP PMID:31982878
- Tcf3 (transcription factor 3): acts upstream of or within, ISO | involved in, IDA PMID:19828133
- Tgfb1 (transforming growth factor, beta 1): acts upstream of or within, ISO | involved in, ISS; IEA; ISO
- Tnf (tumor necrosis factor): acts upstream of, ISO | acts upstream of or within, ISO | involved in, IDA (occurs in astrocyte; has input Lgals9) PMID:25158758; IMP PMID:9111198; IEA; ISO
- Tnfrsf1a (TNF receptor superfamily member 1A): involved in, IMP PMID:20700128
- Tp53 (tumor protein p53): involved in, IGI with ComplexPortal:CPX-1120, ComplexPortal:CPX-1134, UniProtKB:P05067-PRO_0000000092, UniProtKB:P05067-PRO_0000000093 (occurs in cerebral cortex neuron; has input Fos; occurs in cerebral cortex neuron; has input Egr1; occurs in cerebral cortex neuron) PMID:23164821; ISO
- Ucn (urocortin): involved in, IDA PMID:21540451
- Vsig4 (V-set and immunoglobulin domain containing 4): involved in, HMP PMID:33633725
- Zbtb7b (zinc finger and BTB domain containing 7B): acts upstream of or within, ISO | involved in, IBA; ISO

Genes annotated directly: involved in, IEA; ISO (82):
Hinfp Slc26a9 Cldn5 Emilin1 Itgb3 Gata2 Avp Nfatc2 Vps35 Ccl2 Cdh5 Erp29 Pkp1 Ovol2 Rnf207 Ddrgk1 Adm2 Sh3pxd2b Rdx Csf2 Bmp7 Itgax Tlr9 Hand2 Ptgfr
Slc6a4 Ank2 Calr Rara Amh Tada3 Ctcfl1 Cyp26b1 Ago3 Rig1 Ripk1 Stat3 Smad3 Nr0b2 Mllt6 Mapk11 Gata4 Vstm2a Eif2ak3 Myd88 Snf8 Slc38a2 E2f1 Smad4 Cldn3
Plag1 Klf4 Atf3 Tlr6 Trpv4 Sp1 App Mbip Tfrc Adtrp Bmp6 Myom1 Zfp804a Zpr1 Cldn19 Prkn Zc3h12a Tgfbr3 Stox1 Spi1 Agr2 Maz Wnt3a Drosha Trim6
Cd3e Inhba Psen1 Wnt16 Atp13a2 Sec16b Rbms3

Genes annotated directly: acts upstream of or within, ISO (125):
- Acvr1b (activin A receptor type 1B)
- Adam2 (ADAM metallopeptidase domain 2)
- Adam3 (ADAM metallopeptidase domain 3A)
- Adcyap1 (adenylate cyclase activating polypeptide 1)
- Ago2 (argonaute RISC catalytic component 2)
- Agt (angiotensinogen)
- Ahi1 (Abelson helper integration site 1)
- Aldh1a2 (aldehyde dehydrogenase 1 family, member A2)
- Apob (apolipoprotein B)
- Arx (aristaless related homeobox)
- Atmin (ATM interactor)
- Bmp10 (bone morphogenetic protein 10)
- C15h14orf93 (similar to human chromosome 14 open reading frame 93)
- Casr (calcium-sensing receptor)
- Cd44 (CD44 molecule)
- Cdk6 (cyclin-dependent kinase 6)
- Cebpe (CCAAT/enhancer binding protein epsilon)
- Cnn2 (calponin 2)
- Cntf (ciliary neurotrophic factor)
- Cntn1 (contactin 1)
- Crebbp (CREB binding lysine acetyltransferase)
- Ctnnb1 (catenin beta 1)
- Cyp3a9 (cytochrome P450, family 3, subfamily a, polypeptide 9)
- Dlx5 (distal-less homeobox 5)
- Eda (ectodysplasin-A)
- Edar (ectodysplasin-A receptor)
- Erbb2 (erb-b2 receptor tyrosine kinase 2)
- Erbb3 (erb-b2 receptor tyrosine kinase 3)
- Etv2 (ETS variant transcription factor 2)
- F3 (coagulation factor III, tissue factor)
- Fev (FEV transcription factor, ETS family member)
- Fgf2 (fibroblast growth factor 2)
- Fgf4 (fibroblast growth factor 4)
- Fgf8 (fibroblast growth factor 8)
- Fgfr2 (fibroblast growth factor receptor 2)
- Foxp3 (forkhead box P3)
- Fshb (follicle stimulating hormone subunit beta)
- Gata3 (GATA binding protein 3)
- Gcgr (glucagon receptor)
- Grhl3 (grainyhead-like transcription factor 3)
- Hnf1b (HNF1 homeobox B)
- Hras (HRas proto-oncogene, GTPase)
- Id4 (inhibitor of DNA binding 4)
- Ikzf1 (IKAROS family zinc finger 1)
- Il18 (interleukin 18)
- Il2rg (interleukin 2 receptor subunit gamma)
- Il33 (interleukin 33)
- Il7 (interleukin 7)
- Il7r (interleukin 7 receptor)
- Iqgap3 (IQ motif containing GTPase activating protein 3)
- Kdm2a (lysine demethylase 2A)
- Kdm5b (lysine demethylase 5B)
- Kdm6a (lysine demethylase 6A)
- Kit (KIT proto-oncogene receptor tyrosine kinase)
- Kpna7 (karyopherin subunit alpha 7)
- Lck (LCK proto-oncogene, Src family tyrosine kinase)
- Lif (LIF, interleukin 6 family cytokine)
- Lmna (lamin A/C)
- Lpar5 (lysophosphatidic acid receptor 5)
- Lrrc32 (leucine rich repeat containing 32)
- Maf (MAF bZIP transcription factor)
- Men1 (menin 1)
- Mir101-2 (microRNA 101-2)
- Mir125b1 (microRNA 125b-1)
- Mir125b2 (microRNA 125b-2)
- Mir133b (microRNA 133b)
- Mir135a2 (microRNA 135a-2)
- Mir144 (microRNA 144)
- Mir206 (microRNA 206)
- Mir301a (microRNA 301a)
- Mir98 (microRNA 98)
- Mirlet7a-2 (microRNA let-7a-2)
- Mirlet7a1 (microRNA let-7a-1)
- Mirlet7c-2 (microRNA let-7a-3)
- Mkx (mohawk homeobox)
- Mpl (MPL proto-oncogene, thrombopoietin receptor)
- Mst1 (macrophage stimulating 1)
- Mustn1 (musculoskeletal, embryonic nuclear protein 1)
- Myt1 (myelin transcription factor 1)
- Ncoa3 (nuclear receptor coactivator 3)
- Nfat5 (nuclear factor of activated T-cells 5)
- Nfatc1 (nuclear factor of activated T-cells 1)
- Nfil3 (nuclear factor, interleukin 3 regulated)
- Nkx2-2 (NK2 homeobox 2)
- Nr1i2 (nuclear receptor subfamily 1, group I, member 2)
- Nr2e3 (nuclear receptor subfamily 2, group E, member 3)
- Nrg1 (neuregulin 1)
- Nrl (neural retina leucine zipper)
- Pik3cb (phosphatidylinositol-4,5-bisphosphate 3-kinase, catalytic subunit beta)
- Pmp22 (peripheral myelin protein 22)
- Prdm1 (PR/SET domain 1)
- Prkaa1 (protein kinase AMP-activated catalytic subunit alpha 1)
- Qki (QKI, KH domain containing RNA binding)
- Rarg (retinoic acid receptor, gamma)
- Rbbp9 (RB binding protein 9, serine hydrolase)
- Rbm4b (RNA binding motif protein 4B)
- Rbpj (recombination signal binding protein for immunoglobulin kappa J region)
- Ret (ret proto-oncogene)
- Rps6ka2 (ribosomal protein S6 kinase A2)
- Slc11a1 (solute carrier family 11 member 1)
- Slc24a3 (solute carrier family 24 member 3)
- Slc24a4 (solute carrier family 24 member 4)
- Slc2a10 (solute carrier family 2 member 10)
- Smad1 (SMAD family member 1)
- Smad2 (SMAD family member 2)
- Sox17 (SRY-box transcription factor 17)
- Sox8 (SRY-box transcription factor 8)
- Stat1 (signal transducer and activator of transcription 1)
- Stat4 (signal transducer and activator of transcription 4)
- Tbx21 (T-box transcription factor 21)
- Tcf12 (transcription factor 12)
- Tcf23 (transcription factor 23)
- Tmed2 (transmembrane p24 trafficking protein 2)
- Tnfsf11 (TNF superfamily member 11)
- Trim24 (tripartite motif-containing 24)
- Ttc21b (tetratricopeptide repeat domain 21B)
- Ubr5 (ubiquitin protein ligase E3 component n-recognin 5)
- Whrn (whirlin)
- Wnt10a (Wnt family member 10A)
- Wnt7a (Wnt family member 7A)
- Wnt7b (Wnt family member 7B)
- Wnt8b (Wnt family member 8B)
- Yy1 (YY1 transcription factor)
- Zmpste24 (zinc metallopeptidase STE24)
- Znf750 (zinc finger protein 750)

Genes annotated directly: involved in, ISO (173):
Actg1 Actg1l1 Adam19 Afdn Akt1 Angpt1 Ar Arrb2 Atf2 Atm Blnk Brca1 C1qtnf1 Calcoco1 Calcr Cav1 Cd28 Cd34 Cd36 Cd36l1 Cd74 Clec7a Crp Csf1 Ctcf
Cux2 Ddx3x Dgkq Dkk1 Dnaja4 Dnmt1 Dnmt3b Egf Eif2ak4 Epb41l4b Ephx2 Ercc6 Ets1 Etv4 Ezr Fbln1 Fcer2 Fgfr4 Fn1 Foxc1 Fubp1 Fubp3 Gata5 Gdf7 Gsk3a
Gsn Hcfc1 Hfe Hgs Hmgn5 Hmgn5b Hoxa5 Hoxd3 Hspa1a Hspa1b Iapp Id3 Ifngr1 Igf1 Ikbkg Il1a Il34 Ins2 Itgb8 Klf1 Lamp3 Ldlr Lef1 LOC134486712 Lrp3
Mafg Map2k2 Mapk8 Mapk9 Mef2a Mef2c Mir125a Mir132 Mir146a Mir181a-1 Mir181a2 Mir182 Mir212 Mir223 Mir27b Mir29b-3 Mir29b1 Mir29b2 Mir30b Mir34a Mir3582 Mir92a1 Mir92a2 Mitf Mmp12
Msn Myc Mycn Mylk2 Myocd Nat8b Nkx2-1 Nkx2-5 Nkx3-1 Nog Nrxn1 Ntrk3 Ocln Odam P2rx7 Park7 Pawr Pdcd10 Pf4 Phb1 Pid1 Pik3r3 Pip Plscr1 Ppard
Ppargc1a Ppp1r15a Ppp3ca Ptpn22 Rab27a Rab3gap1 Ramp3 Rela Rest Rgcc Rhoxf13 Rhoxf2b Rims2 Robo1 Rps3 Scx Setd1a Sfrp4 Sirt1 Spdya Spry2 Srpk2 Sry Sry3b2 Stap1
Tesc Tgfb2 Tgfb3 Ticam1 Tle1 Tlr2 Tlr3 Tmem119 Tp53inp1 Trappc2 Ttbk1 Ttn Twist1 Tyrobp Vdr Vegfa Vim Vsir Wnt5a Wt1 Yap1 Zfp580 Zfp683

Genes annotated directly: acts upstream of or within, ISO | involved in, IEA; ISO (5):
Atf4 Kras Pik3cd Trem2 Wnt6

Genes annotated directly: acts upstream of or within, ISO | involved in, ISO (17):
Pou5f1 Mir140 Ago1 Bmp4 Shh Tlr4 Braf Pparg Ngf Mir133a1 Mapk14 Tnc Smo Wnt3 Dicer1 Plp1 Runx2

Genes annotated directly: acts upstream of, ISO (15):
- Ntsr1 (neurotensin receptor 1)
- Cngb1 (cyclic nucleotide gated channel subunit beta 1)
- Mark1 (microtubule affinity regulating kinase 1)
- Mir205 (microRNA 205)
- Mir130a (microRNA 130a)
- Mir27a (microRNA 27a)
- Pvt1 (Pvt1 oncogene)
- Lamtor5 (late endosomal/lysosomal adaptor, MAPK and MTOR activator 5)
- Bmpr1a (bone morphogenetic protein receptor type 1A)
- Bmpr2 (bone morphogenetic protein receptor type 2)
- Bmpr1b (bone morphogenetic protein receptor type 1B)
- Nts (neurotensin)
- Mir20b (microRNA 20b)
- Mir183 (microRNA 183)
- Nampt (nicotinamide phosphoribosyltransferase)

Genes annotated directly: involved in, ISS; ISO (17):
- Cited1 (Cbp/p300 interacting transactivator with ED-rich tail 1)
- Dtnbp1 (dystrobrevin binding protein 1)
- Tfap2a (transcription factor AP-2 alpha)
- Pou4f1 (POU class 4 homeobox 1)
- Osr2 (odd-skipped related transcription factor 2)
- Pou3f1 (POU class 3 homeobox 1)
- Osr1 (odd-skipped related transcription factor 1)
- Nat8 (N-acetyltransferase 8)
- Ccl3 (C-C motif chemokine ligand 3)
- Ntrk2 (neurotrophic receptor tyrosine kinase 2)
- Hmgb2 (high mobility group box 2)
- Hmgb2l1 (high mobility group box 2-like 1)
- Alox12b (arachidonate 12-lipoxygenase, 12R type)
- Ramp2 (receptor activity modifying protein 2)
- Tgfbr1 (transforming growth factor, beta receptor 1)
- Foxd1 (forkhead box D1)
- Hmgb2l2 (high mobility group box 2 like 2)

Genes annotated directly: involved in, IEA (8):
- Cebpa (CCAAT/enhancer binding protein alpha)
- Dhx29 (DExH-box helicase 29)
- Dhx57 (DExH-box helicase 57)
- Ikbke (inhibitor of nuclear factor kappa B kinase subunit epsilon)
- Pabpc1l (poly(A) binding protein, cytoplasmic 1-like)
- Rps3l1 (ribosomal protein S3 like 1)
- Srsf1 (serine and arginine rich splicing factor 1)
- Zeb2-as1 (ZEB2 antisense RNA 1)

Genes annotated directly: involved in, ISS; IEA; ISO (9):
- Ctsh (cathepsin H)
- Gas6 (growth arrest specific 6)
- Hmga2 (high mobility group AT-hook 2)
- Hpn (hepsin)
- Med1 (mediator complex subunit 1)
- Mt3 (metallothionein 3)
- Nr5a1 (nuclear receptor subfamily 5, group A, member 1)
- Ppm1f (protein phosphatase, Mg2+/Mn2+ dependent, 1F)
- Sox11 (SRY-box transcription factor 11)

Shown not to apply (1):
- Zfp683 : involved in, ISO
